atopic dermatitis
Homo sapiens, Harmonizome dataset DISEASES Experimental Gene-Disease Association Evidence Scores

A dermatitis that is a chronically relapsing inflammatory allergic response located_in the skin that causes itching and flaking. (Human Disease Ontology, DOID_3310)

Set type: disease
Association: gene-disease associations by integrating evidence from experimental studies
Measurement: genetic association by data aggregation from genome-wide association and other genetic association studies

Genes (20):
- OR10A3 (olfactory receptor family 10 subfamily A member 3)
- GLB1 (galactosidase beta 1)
- ZNF365 (zinc finger protein 365)
- CCDC80 (coiled-coil domain containing 80)
- IL18R1 (interleukin 18 receptor 1)
- HLA-C (major histocompatibility complex, class I, C)
- OVOL1 (ovo like transcriptional repressor 1)
- FLG (filaggrin)
- EMSY (EMSY transcriptional repressor, BRCA2 interacting)
- ACTL9 (actin like 9)
- CYP24A1 (cytochrome P450 family 24 subfamily A member 1)
- KIF3A (kinesin family member 3A)
- ADO (2-aminoethanethiol dioxygenase)
- BCL2L11 (BCL2 like 11)
- RNASEH2C (ribonuclease H2 subunit C)
- IL13 (interleukin 13)
- DDX39B (DExD-box helicase 39B)
- LRRC32 (leucine rich repeat containing 32)
- NCF4 (neutrophil cytosolic factor 4)
- CLEC16A (C-type lectin domain containing 16A)
